Organism: Homo sapiens
Source: Enrichr library Rummagene transcription factors
Set type: gene sets mined from supplementary tables of open-access papers
Resource: https://rummagene.com/

Genes (68):
ACTA1, ATP6AP1, B4GALT5, BMF, CBR4, CTDSP2, CXCR4, DACT1, DCAF5, DEGS2, DUSP6, EFHD1, ELAVL4, FADS2, FAM107B, FAM76A, FGF9, FHL2, FOXM1, GALNT6, GCAT, HAND1, ITGA6, KANSL1L, KCNN4,
KCTD1, LAPTM4A, LAPTM4B, LNX1, MACROH2A2, MEF2D, METRNL, MFGE8, MITF, MMP11, MMS19, MOB3B, MYLIP, NHERF1, NOL4L, NT5E, PCDH17, PDE4D, PHLDB1, PIK3CA, PKIB, PPP1R12B, RAB11FIP1, RAI1, RBP7,
RFTN1, SAMD14, SLC16A1, SLC7A5, SMTNL2, SOCS5, SPON1, TCEAL9, TEAD3, TMEM229A, TMEM45A, TMEM47, TSPAN13, WDR1, WDR86, YPEL3, ZMIZ2, ZNF608

Gene set: PMC8390679-41467 2021 25186 MOESM5 ESM.xlsx-ISL1-Unnamed 1 ISL1
Study: PMC8390679
